Relations of Homo sapiens SPAG4 in MSigDB transcription factor motif sets, through Pathway Commons

SPAG4 has its expression controlled by E4F1; SP1.